Organism: Homo sapiens
Source: miEAA, GO Annotations indirect mature

microRNAs (47):
hsa-let-7b-5p, hsa-let-7e-5p, hsa-miR-10a-3p, hsa-miR-122-3p, hsa-miR-1247-3p, hsa-miR-1304-3p, hsa-miR-1306-5p, hsa-miR-1307-3p, hsa-miR-130b-5p, hsa-miR-192-5p, hsa-miR-1976, hsa-miR-200b-3p, hsa-miR-211-3p, hsa-miR-30a-5p, hsa-miR-3127-5p, hsa-miR-340-3p, hsa-miR-4270, hsa-miR-4279, hsa-miR-4284, hsa-miR-4441, hsa-miR-4638-5p, hsa-miR-4685-5p, hsa-miR-4698, hsa-miR-4722-3p, hsa-miR-4740-3p,
hsa-miR-4753-3p, hsa-miR-4772-3p, hsa-miR-6727-3p, hsa-miR-6731-5p, hsa-miR-6741-3p, hsa-miR-6747-3p, hsa-miR-6754-5p, hsa-miR-6760-5p, hsa-miR-6778-3p, hsa-miR-6817-3p, hsa-miR-6823-5p, hsa-miR-6827-3p, hsa-miR-6837-5p, hsa-miR-6873-3p, hsa-miR-6890-3p, hsa-miR-7110-3p, hsa-miR-7113-5p, hsa-miR-759, hsa-miR-769-5p, hsa-miR-8063, hsa-miR-8085, hsa-miR-892c-5p

microRNA set: glutaminyl-tRNA synthase (glutamine-hydrolyzing) activity (GO:0050567)
